Organism: Canis lupus familiaris
Source: Gene Ontology annotations
Aspect: biological process
Further genes annotated only to more specific terms: 839
Evidence codes: IEA electronic annotation

Genes annotated directly (1):
- INPP5K (inositol polyphosphate-5-phosphatase K): involved in, IEA

GO term: negative regulation of RNA biosynthetic process
Any process that stops, prevents or reduces the frequency, rate or extent of RNA biosynthetic process.
Identifier: GO:1902679
Synonyms: down regulation of RNA anabolism; down regulation of RNA biosynthesis; down regulation of RNA biosynthetic process; down regulation of RNA formation; down regulation of RNA synthesis; down-regulation of RNA anabolism
Parent terms: is a negative regulation of macromolecule biosynthetic process; is a negative regulation of RNA metabolic process; is a regulation of RNA biosynthetic process
Regulates: negatively regulates RNA biosynthetic process
Child terms with annotated genes: negative regulation of single stranded viral RNA replication via double stranded DNA intermediate (4); negative regulation of DNA-templated transcription (837)
